Organism: Bos taurus
Source: Gene Ontology annotations
Aspect: biological process
Evidence codes: IBA biological aspect of ancestor; IEA electronic annotation; ISS sequence or structural similarity

Genes annotated directly (5):
- PRKACA (protein kinase cAMP-activated catalytic subunit alpha): involved in, ISS
- CRB2 (crumbs cell polarity complex component 2): involved in, ISS; IEA
- SCX (scleraxis bHLH transcription factor): involved in, ISS
- SNAI1 (snail family transcriptional repressor 1): involved in, IEA
- AHDC1 (AT-hook DNA binding motif containing 1): involved in, IEA

Genes annotated directly: involved in, IBA (4):
EOMES, MESP1, MESP2, MSGN1

Further genes annotated to more specific terms (7):
HMGA2, SIX2, KDM6B, BMP4, HOXA11, ITGA8, FOXC1

GO term: mesoderm formation
The process that gives rise to the mesoderm. This process pertains to the initial formation of the structure from unspecified parts.
Identifier: GO:0001707
Parent terms: is a formation of primary germ layer; part of mesoderm morphogenesis
Child terms with annotated genes: mesodermal cell differentiation (6); paraxial mesoderm formation (1); intermediate mesoderm formation (1)
